Organism: Mus musculus
Source: miEAA, miRTarBase mature

microRNAs (1):
mmu-miR-1912-3p

microRNA set: Htr1a
